Organism: Homo sapiens
Source: DSigDB
Evidence: text mining of abstracts

Genes named with it (36):
- PRDX2 (peroxiredoxin 2): PMID 21268264, 21336875, 21923771, 20693325, 24957625, 21984786
- DDR2 (discoidin domain receptor tyrosine kinase 2): PMID 20816840, 21859451, 23108225, 22038963, 21117170, 21643702
- IL2 (interleukin 2): PMID 21689679, 23648020, 22659266, 23603082, 24832985, 23987469
- CFB (complement factor B): PMID 24152790, 20497547, 21481254, 22214220, 21630576, 19671728
- IL10 (interleukin 10): PMID 20621350, 21271712, 21271712, 20483383, 22840024
- TNF (tumor necrosis factor): PMID 19711151, 24625976, 23106232, 22734518, 20483383, 20074671
- GLUD1 (glutamate dehydrogenase 1): PMID 23167192, 22285204, 21949134, 19779711, 20736170, 23454338
- OPTN (optineurin): PMID 21897028, 22146735, 23649247, 21595486, 21978170
- PSMA7 (proteasome 20S subunit alpha 7): PMID 22411884, 23306881, 23399265, 24299865, 20681989
- DCR (Down syndrome chromosome region): PMID 20654618, 21212945, 22042873, 22042873, 23506391, 23291620
- IRF6 (interferon regulatory factor 6): PMID 22652219, 23648020, 23627910, 20483383, 22190182
- PGD (phosphogluconate dehydrogenase): PMID 24726622, 24726622, 23530131, 23530131, 20676631, 24220328
- AKR1B1 (aldo-keto reductase family 1 member B): PMID 21127946, 20447465, 20012280, 22487265, 25008973, 20683763
- CBS (cystathionine beta-synthase): PMID 19666796, 22268073, 22711494, 21927827, 19648342
- GCK (glucokinase): PMID 22424089, 23328685, 24466087, 20676631, 24169622, 21476140
- GPX1 (glutathione peroxidase 1): PMID 20615418, 21842760, 23411241, 20920522, 24299866, 23597711
- CYTL1 (cytokine like 1): PMID 23196893, 23549906, 21669926, 21691777, 24510974, 23243095
- CASP3 (caspase 3): PMID 20083132, 24336744, 23399126, 23399279, 24872551, 21220914
- BBS9 (Bardet-Biedl syndrome 9): PMID 23835435, 23771621, 23178730, 24737794, 24366612, 21355218
- KSR1 (kinase suppressor of ras 1): PMID 22081548, 23279870, 24052231, 22958104, 21398503, 20065960
- LCT (lactase): PMID 21689690, 20625720, 24455868, 21904461, 20509693, 19667382
- ATP8A2 (ATPase phospholipid transporting 8A2): PMID 22200662, 24152790, 23531300, 23440690, 23836871, 20624735
- F9 (coagulation factor IX): PMID 24040002, 23161548, 21336875, 20491645, 21172723
- SLC7A1 (solute carrier family 7 member 1): PMID 23796859, 24718619, 20920522, 22038999, 21075904, 22199211
- NDUFA5 (NADH:ubiquinone oxidoreductase subunit A5): PMID 20847005, 22416130, 20889775, 22805527, 22879043, 22251747
- RBKS (ribokinase): PMID 21255330, 21683681, 25084391, 20412581, 22198595, 23785461
- DECR1 (2,4-dienoyl-CoA reductase 1): PMID 21207289, 23500001, 22926048, 21092096, 21380594, 24510633
- INS (insulin): PMID 20009024, 21548959, 23987311, 24555535, 22042873, 21677059
- MPO (myeloperoxidase): PMID 24661612, 24020787, 22644766, 20509693, 22798188
- NLK (nemo like kinase): PMID 23204422, 24893046, 19711072, 24169622, 23076589
- LDHA (lactate dehydrogenase A): PMID 21763720, 20012280, 20140223, 22944441, 20045004, 22879043
- IL6 (interleukin 6): PMID 22840047, 23106232, 20074671, 24712394, 21560134, 23987469
- UBL4A (ubiquitin like 4A): PMID 23167192, 21842760, 22285204, 20484601, 20484601, 24726622
- NELFCD (negative elongation factor complex member C/D): PMID 22088614, 20308296, 23352493, 24751011, 20483383
- HPD (4-hydroxyphenylpyruvate dioxygenase): PMID 20625720, 20510367, 21336875, 19818820, 23454338, 23801300
- APRT (adenine phosphoribosyltransferase): PMID 22511789, 21732330, 21508245, 22496891, 21401502

Compound: L-arabinose
